Organism: Mus musculus
Source: CellMarker 2.0
Tissue: Retina
Condition: normal

Marker genes (3):
- Barhl1 (BarH like homeobox 1): single-cell sequencing (PMID 30018341)
- Fmo1 (flavin containing monooxygenase 1): single-cell sequencing (PMID 30018341)
- Lhx9 (LIM homeobox protein 9): single-cell sequencing (PMID 30018341)

Cell type: Rheaume et al.Nat Commun.2, Retina
Cell Ontology: CL:0000740
Papers: Single cell transcriptome profiling of retinal ganglion cells identifies cellular subtypes. Nature communications 2018 (PMID 30018341)
